Gene list: DEOC-1
Species: Homo sapiens
Database: Harmonizome dataset Klijn et al., Nat. Biotechnol., 2015 Cell Line Gene Expression Profiles
Description: A immortal human cell line cell that has the characteristics: Human cell line derived from malignant melanoma. Cell growth is slow. (Cell Line Ontology, CLO_0050137)
Set type: cell line
Association: gene-cell line associations by differential expression of gene across cell lines
Measurement: gene expression by RNA-seq

High expression (1216):
CNTF, HEXA-AS1, SLC2A11, SKIC8, C5orf22, HEXA, LIPA, QPCTL, GAPDHS, STKLD1, GNPTAB, ATG2A, NHLRC3, PRR7, MXI1, SLC38A7, ENTPD6, PHLDA3, HPS1, HLA-DMA, MIR4685, EDC3, CRELD1, CTSA, ARSB,
LOC728715, SYNM, TTC23, TMTC2, ADGRG1, RAB5B, CCDC50, PPT2-EGFL8, RPS6KA5, MAP3K11, NCK2, PHF23, LOC653739, KAT2B, BECN1, TANGO2, ZMAT3, S100A1, FGD4, FYCO1, SHC4, ARMC9, SSH1, FAM219B, HABP4,
GPR137B, PROS1, MBP, MIR3911, TRAF3IP2, TCTN2, VEGFB, CKMT2-AS1, VGF, SELENON, GBA1, TMEM140, BBS5, CYB561D1, PSAP, OSTM1, KIAA0319L, PPT2, EGFL8, HLA-DMB, SORT1, ENO4, GLMP, XYLB, SECISBP2L,
PNPLA3, CERT1, AGPAT1, AEBP1, SIRPA, RETREG1, ST20, ZNF622, NIPA2, VEPH1, KIF3C, SLC23A2, PCDHB10, NT5DC3, TBC1D10A, HLA-F-AS1, SLC25A34, ITPKB, TMEM67, ST20-AS1, PLTP, LRRN4CL, RAB5C, CTSF, ACVR1,
ARL2, TMEM63B, DYNC1LI2, SLC1A4, AOC2, QDPR, A1BG-AS1, FEM1B, SLC38A6, NAGLU, NCSTN, CD109, TESK2, SCAMP2, TSPAN10, ZFYVE26, MMP14, SLC25A16, LIMK2, ULK3, TM7SF3, VPS41, RPP25, FLRT1, VPS33B,
ZFYVE1, CNTD1, LOC100506469, TANC1, ZNF789, GBA1LP, AARS2, DNAAF9, PEPD, BICD1, CPQ, DPP8, HMGXB3, CD74, SLC11A2, REV3L, RAB27A, SPATA9, MYH10, STXBP1, SAMD4A, PIGT, RAB7A, MMP15, ZDHHC1,
KCNJ13, TRPV2, PLBD2, MIR635, APMAP, LHFPL2, LOC100510710, GNPTG, TMCC2, THEM4, UBL7, MIA-RAB4B, PLOD3, ATOSB, SPATA13, ZNF106, C1orf216, TDRD7, NHSL1-AS1, GALNT2, METRN, ATRN, TKTL1, B3GNT1, LOC100130357,
SMIM29, TFAP2A, CILP2, FHIP2A, IL17D, SFXN3, ZMYND8, LAMP1, SNX10, PLEKHO2, CLASP1, RNF144A, EEIG1, PARD6G, TFAP2E, TMEM117, PPFIBP1, RAI1, SHTN1, SH3BP5, ARHGEF11, DSTYK, LOXL3, CITED1, LATS2,
ZDHHC24, MGAT1, TGOLN2, GSN, NUCB1, GPNMB, VAMP5, ARNT2, NGFR, RAB4B, HADHB, HEXB, MIMS2, HYAL2, GRN, VGLL4, LOC646778, ST3GAL5, INPP5F, FMN1, TFPT, SHISA4, PLEKHM2, NIPA1, ABL2,
PMEL, PIGK, BEST1, NRAS, MFGE8, AMMECR1L, MARCHF2, TAMALIN, MYO10, PSEN2, PTPRA, UBAP1L, IFFO1, ITGB5, LOC283588, SERINC5, TNFRSF14, FRG1BP, TCN2, HTRA2, PYGB, BFAR, TMEM167B, ATP6V1G1, TIMM50,
OTUD7B, UBL3, KIF13A, NPC1, SCARB2, ZSCAN22, MYO5A, KLF9, GLUD2, DEXI, COPS8, LINC00310, APOE, STAT2, PACSIN2, CSRP2, C5orf15, HLA-E, TPT1-AS1, ACHE, C12orf76, MICAL3, SPSB1, NAGPA, FMO4,
SCARB1, ITGB8, FBXO7, PLA2G15, ACSBG1, NFATC2, ZFPL1, MEGF8, FAM229B, LYST, PIGB, FAM86DP, RNF111, BTBD19, MAD2L1BP, FNTB, DPH3P1, MELTF-AS1, WNK4, MCC, B4GALT6, LIMK1, ZNF197, GGT7, NRP2,
BCAN, PLEKHA4, TBC1D7, SNPH, GOLGA7B, LINS1, ACOT7, NEURL2, MAN2B2, ACVR2B-AS1, RANBP10, ARL2-SNX15, FAM89A, PPP1R37, LYPLA2, CRTAP, MICA, IL16, LRRC75A, MICAL1, ADAM10, DIP2B, FN3K, DPP7, SLC27A1,
IRS2, PRKCD, KLHL41, LOC100134091, APH1B, MIR630, SLC61A1, CABLES1, NAT14, NCKAP5L, GARRE1, ZFYVE27, MCAM, NPTXR, WHRN, MRPS18A, MELTF, ATOX1, LOC100507547, ZFP91-CNTF, SNRPGP15, AP5B1, MOSPD2, RHOQ, CREBL2,
PRNP, CNP, ZNF439, PLXNC1, GPM6B, PLEKHH1, ATP6V1E1, KCTD7, PLXNB3, CCDC91, ABTB1, ST6GALNAC2, MIR4709, TRIB2, SPRY2, STAB2, HPS4, SRGAP2, PGAP6, CDK5R1, MIR1182, TOR1AIP1, CSDE1, MGAT5B, TTLL1,
ABHD6, HELZ, ITFG1, CHURC1-FNTB, UBTD1, PBXIP1, BTN3A2, TOM1, ATP2B4, KAZN, SNX30, MAN2A2, EXOSC1, DYNLT4, PCBP4, YWHAH, HHAT, MREG, SLC37A3, CILK1, PARN, PMP22, DENND5B, SRGAP2B, TRIOBP,
PTPA, ZNF497, HLA-L, LAMB2, RPS27L, HAPLN3, TSPAN3, TBC1D14, VAMP3, KCNAB1, TIMP2, CTSD, TIGAR, CNIH3, WIPI1, PPP1R12B, AEN, USP54, HEXIM1, DUSP10, MESD, ECM1, CALU, TPP1, ACO2,
ZFYVE16, HLA-J, ATP1A1-AS1, CD276, PPP2R5B, RETSAT, MARVELD1, ATG14, MITF, ARSG, CADM4, TCFL5, SLC35B2, NEU1, ARPC1B, PHACTR1, PCSK6, FRMD5, SUMF1, RASAL2-AS1, COL9A3, DNAAF10, NPC2, RRM2B, RPUSD3,
PRMT2, VPS18, SLC16A6, MED9, VMA22, MAP3K12, LAT, SLC25A44, CLN5, AHCYL2, SLC4A2, PKD2, FARP2, WDFY1, TMEM147, C15orf40, PPCDC, FYN, GIT2, DPY19L3, IL1RAP, HPS5, ZNF672, NR1H2, SCAMP5,
AMDHD2, MAN1B1, TSNAX-DISC1, LAMP2, NUDT4, MLANA, SEPTIN4, CKMT2, ZKSCAN1, SLC35B4, TEKTIP1, MAPKBP1, CDK2, PODXL2, MIMS1, LOC100129931, FLOT1, CDC16, HS1BP3, TMEM229B, ZNHIT1, RTF2, HMG20A, IMMP2L, GNPDA1,
A1BG, SLC24A5, SPAG17, OSBPL1A, IGSF8, GPR19, RPL32P3, ETV5, NIBAN1, MYO9B, ATF6B, DMXL1, HSPA2, MIR4647, ACAP2, ZBTB24, OPHN1, MAGI2, CCDC102A, NRBF2, AHRR, ADAM11, HLA-G, DPH3, DNASE2,
TRAK2, BTN2A2, AKAP6, POMGNT1, RNF13, VAT1, OPN1SW, DDOST, CHPF, NRCAM, TMEM17, AKAP11, FLACC1, CD63, ABHD12, CBLB, ZNF827, TIGD6, CATSPERH, ZSCAN25, COPG1, PRRT1, SGK1, TMEM150A, GNS,
URM1, R3HCC1L, GGCX, DUBR, CA5B, ZNF654, LOC100506459, DUSP3, SIKE1, TMEM87A, RENBP, TRPV4, TMEM230, SLC5A4, SEMA7A, PLEKHB2, FRMD8, ALAD, POMT2, ZSWIM8-AS1, LRP12, LINC00673, KLHDC8B, MRPL44, FKBP1A,
ELMO2, EOGT, SLC25A26, LOXL4, ARSA, ADSS1, CYB5R3, ROPN1L, INE2, TMEM208, CEMP1, LGALS3, LINC00265, CIAPIN1, APRG1, TP53INP2, USP8, CDS2, KLHL21, RNMT, FAXDC2, WDR26, EMC10, LOC90784, LOC100130157,
ARL6IP5, TMED10, MPZ, LOC145783, TRIM2, BACE2, TNKS2, TTYH2, TYRO3, COMMD4, ACOT8, SNX1, DISC1, FKBP9, CC2D1B, SASH1, ANXA5, KIAA1549L, TNRC6B, ARRDC4, KAT14, IGF1R, UGGT2, LRRFIP2, SLC26A2,
SERPINE2, SLC35D2, GSTO1, ZNF689, KCTD10, PICK1, EFCAB5, BTN3A1, MOSMO, PLK3, NAV2, CYP27A1, FIG4, ANKFY1, KIRREL1, ATP1A1, GPR62, SLC7A8, ATP6V1C1, TBC1D16, USF2, PDZD7, LOC100289097, ATXN7L1, PCNX3,
KIF16B, SNX22, FAXC, DAB2, FAM167B, NPR2, CLK3, STON1-GTF2A1L, RAB11FIP2, ZC3H13, CCS, GZF1, RASAL2, MAFF, FAM222B, PDE6G, AZIN2, GDF11, LOC642236, PRKCE, IGSF3, AP1S2, GNAT2, HLA-H, MED15,
FMNL2, NR4A3, LOC100506472, ISG20, DLEU2L, POLR3H, RFTN2, BRI3, ZSWIM8, GSTM4, TECPR2, ZNF394, CA14, SLC35B3, FIBP, RHOBTB1, TCTN3, L1CAM, NAPA, RAB4B-EGLN2, SEMA3B, SUPT7L, RCN2, PITPNM2, BOC,
C22orf23, ADPGK, TP53INP1, DIP2C, COLGALT2, WBP2, BBS4, RAB38, IFI16, BORCS5, TTC23L, STON1, PTPRM, IDH3B, SLC35H1, ZBTB21, OS9, BTN3A3, ANKS1A, ZNF587, NHSL1, NUDT22, PPIB, MNMIP1, COX5A,
STRIP1, DLGAP4, FGFR1OP2, RASSF3, ADPGK-AS1, BBC3, ATP6V0A1, SERINC3, OPA3, CACNA2D2, TAF13, EMP3, SOAT1, DNAJC13, EPS8, PREX1, MNT, MFSD12, CHMP2A, ATG7, CREBRF, TDRD3, LRRC28, WDR11, TP53TG1,
SDC3, PYCARD, CELF6, DENND2B, CRYL1, ABCC10, TUSC2, ACP5, MINPP1, ZNF697, WDPCP, STX16, SPOCK1, GABARAP, TACR2, PXDC1, PTAR1, FCHSD1, MATN2, PLCB1, SORBS1, CERK, APP, ZBED6, PRR7-AS1,
TBX19, TK2, GAL3ST4, DVL2, ASAH1, PCDHB9, ACVR1C, LRGUK, GPR180, USP53, NATD1, TMEM198B, PTPRS, AP5S1, NACC2, PLEKHM3, WDR91, ARAP3, BCL2A1, GALNT11, ZNF317, ZFR, TMEM168, PYCARD-AS1, ALG12,
DDTL, RELA, ZCCHC24, ZNF875, NFKBIZ, NNT, SDF4, NAGA, SETD4, LOC654841, ZNF513, CYP2U1, KATNB1, LTBP3, RBM48, CEMIP2, KREMEN1, MIR671, CORO1B, ATP8B2, STX7, LDB3, PABPC1L, SUSD5, TSPO,
GRAMD4, DSTN, TARS2, DDT, ABCC5, ZNF638-IT1, CNPY4, ITPA, PRXL2C, N4BP2L2-IT2, GHDC, MCOLN1, PHLDB3, ATP6V1A, ZSCAN21, WDR46, CSPG4, PTTG1IP, PEAK1, TBC1D20, TBC1D22A, TFIP11, LZTS2, ACSL3, STIMATE,
ZNF234, ARIH1, TOM1L2, TMEM81, DHRS12, OAZ2, TRIM9, GMIP, NAGPA-AS1, ANKH, PLXNA1, MMP19, AOC3, CAPN3, AGAP3, GXYLT2, TRIP4, NORAD, CELSR2, ARFGEF2, ITGA7, NNT-AS1, ANKRD54, CHAMP1, TAX1BP1,
XPC, PPP1R15A, YIPF4, AP5Z1, ARPP19, BORCS7, GIPC1, NPHP3-AS1, IL12RB2, BLOC1S2, NANOS1, SLC13A4, ATP6V1B2, DCAF4L1, PYGL, IRGQ, ADCY10P1, TSNAX, NOMO1, VWA1, ORAI3, ACBD3, SAMM50, DNAJC4, DYRK3,
SLU7, FBXO32, NAPA-AS1, MDH1, GARIN1A, LYRM2, MAN2B1, COX8A, PIAS1, STARD13, MRAS, TOP3B, C19orf12, SCUBE3, MGME1, CST3, RNF185, LBX2, CD68, ANKRD44, ZC3H7A, CLCN7, CPEB2, TNPO1, LOC100506679,
GPRC5B, ZNF426, HLA-F, TUBB4A, RNF14, SNX24, ST20-MTHFS, NPHP3, BBX, DOCK7, SLC24A1, SPAG8, SNRPB2, HLA-DOB, EDEM3, ATF6, SLC16A4, BCL2L13, IFT172, NGRN, ARHGAP5-AS1, BAX, KAT5, UQCC1, STRADB,
KLHL42, CCDC85B, ATP6V0C, WWTR1, ARHGEF3, SETDB2, RASSF2, KLHL24, MRPS25, TMEM101, DAG1, ZNF304, POLR2C, LOC100507131, TGFBRAP1, CYB5R1, NEDD4L, MORN4, AAR2, CIC, LYPD1, NUP93, KLHL7, PLD1, LOC100132215,
WDR47, MAP3K10, CPNE2, DTWD2, IL17RC, TRPM7, SRRD, THSD1P1, FKBP7, FBXO22-AS1, FBXO22, HK2, PSMB4, ARL8A, ABCA15P, GPR39, GPRASP3, CERS4, CHD6, CTNNB1, STIMATE-MUSTN1, SLC26A6, C1orf54, CMTM3, SESN1, PANK2,
MAN1C1, RTCB, MINDY2, ATAT1, ABCG5, PIGZ, IGF2R, POLR3F, ZCCHC17, GPR155, GOLGA4, ATAD1, HACL1, AKT1S1, GSTM2, CYTH3, RNF6, GASK1B, FNDC3A, MRPL35, GSDME, CRTC1, HLA-A, RASD2, ZNF396,
TMEM86A, BTBD3, ALOX12, PLEKHH2, ATP6V1F, PKD1L2, ATP2A2, TLNRD1, SLC35A5, CHCHD6, MTERF1, APBA1, LPXN, INPP4B, LMF1, EHBP1, ITGA9, GAS2L3, TGFBR3, TGFBR1, AP1S1, ANKRD6, UBE3B, POLK, RAB17,
PLA2G6, DROSHA, MIPEPP3, MDGA1, TRIM38, BICRA, GANC, ANKDD1A, GCC1, ADAMTS7, GDF1, P2RX4, STK10, LPP, FAM53B, TMOD2, SLC6A8, CFAP126, RBBP5, TSPAN14, GTF2F2, LPAR2, SYTL2, ARFGAP1, SEPTIN9,
ATXN1, SDCBP, HOXB7, SEMA6A, FAM81A, TM9SF4, RECK, IFT81, NUBP1, DOCK10, GPAM, PGAP3, THBS4, PET117, ETV1, NCDN, PIR, TMEM234, ADO, DNAPTP3, SLC37A2, PREPL, CTNS, LOC100506235, PTPN23,
ZNF558, UQCC5, PIR-FIGF, TMEM53, NLK, RHBDF1, SLC35F6, PRXL2A, UBLCP1, STARD5, MCF2L, RFX5, RCAN1, SELENOW, PAG1, LINC00963, TMEM151B, COL27A1, CROT, BCL6, M6PR, PON2, SLC17A5, HLA-B, SART1,
MINAR1, VPS26C, STARD3, ZKSCAN5, MR1, B3GAT3, PIN4P1, CLN6, IL6R, HIF1AN, IPO8, WBP1, FAHD2A, CTSL, REP15, ZNF160, BTD, CRACD, MYO1E, PRICKLE2, ZCCHC9, CTSO, MC1R, SHROOM2, FHDC1,
SREBF2, MARCKSL1, DHRS1, SCAPER, FABP3, ATE1, BLOC1S6, PIK3CB, KLHL20, DTNBP1, DUSP18, CUL9, PHETA2, HSPA6, PITPNC1, C1orf220, GRB10, ACAD10, CAPRIN2, RAB1A, PI4K2A, ABHD2, BIN3, VANGL2, CDKN1A,
HLA-C, PSME3IP1, SNTB2, RRAGD, FOXN2, DHRS11, EIF3I, CERS1, ERF, VPS50, PGAM2, ZBED3-AS1, CFAP44, ACACB, AMPD1, PAQR8, PP2D1, BMF, MYOF, CNNM2, RNF215, CCNJL, GSK3B, VPS8, BTBD1,
USP6, CTHRC1, HSPBAP1, BHLHE41, GPR137, NSMCE3, EDEM2, PFN2, ANKRD13D, OSER1-DT, TULP4, TINCR, DEPDC5, PLXND1, MTMR9LP

Low expression (390):
NUDT21, PPP6R3, CHEK1, RNF121, THAP12, LAGE3P1, LRTOMT, MRPL15, LARP1B, CLNS1A, TCEA1, RPS3, DDX10, UBE2V2, COA4, LYPLA1, ING2, RSF1, TRAPPC4, SAXO4, POLD3, NKAPP1, RPS25, UPB1, SCARNA22,
ANAPC15, CEP57, NDUFB6, RAB6A, HIKESHI, NCAPD3, BUD13, LAMTOR1, TMEM126B, SPIDR, HINFP, VDAC3, UBAP1, RNF214, KMT5B, CEP295, SMU1, MED30, CEP44, PDS5A, CHORDC1, UBE2R2, UBE2K, TATDN1, CDKN2AIP,
SPRED1, CARM1, KIF24, LOC100133315, LOC100507316, DCAF12, SLBP, DDX6, ARCN1, MCM4, BAG4, MIR3656, FAM76B, EMSY, ANKRD49, IGHMBP2, DNM2, NDUFS8, ATP5MG, CWC15, MRPL48, VBP1, H2AX, AGO2, SNORD15A,
NSD3, MYORG, KAT6A, TENT4B, HMGB2, EED, SLF1, INTS4, DDIAS, PAFAH1B2, RRM1, HMBS, DCUN1D5, DPAGT1, ECSIT, DKC1, HPF1, LTO1, TIMM8B, RAD21, MRE11, FTO-IT1, PPP2R1B, CENATAC, RPGRIP1L,
RNF26, CNNM4, RNF169, PCF11, HPRT1, PAICS, SMPD5, ZW10, EIF3M, BRD7, PRKDC, APTX, ZHX1-C8orf76, XPO7, MRPL21, TGS1, TRIM14, PPME1, POLE, RPS6, NSD2, TAF1D, CDT1, TOPORS, USP28,
MED17, UBAP2, SNORA40, AKTIP, ILF3, CDCA2, SORD, PPA1, ZNF202, FCHSD2, XRRA1, TLDC2, RB1CC1, MAD2L1, NFYB, NAA15, NFRKB, MCM10, CHST7, CNOT7, MIR548D1, CUL5, SNORA18, SPC24, NKAPD1,
ZNF395, TRMT11, RPH3AL, CCNA2, ZNF613, RPS13, METTL5, EIF3H, WASH7P, TMEM126A, CLPB, GTF2E2, DDHD2, ILF3-DT, SRP72, MLKL, R3HCC1, ATAD2, PSD3, ELOF1, SRPK1, RBBP7, MIR939, C2CD3, FNTA,
MAK16, OGFOD1, KMT2A, FAM86C1P, RCC1, EIF2S3, NUMA1, PLK4, USP1, EEF2, C2CD2L, CENPV, NEIL3, CHMP5, MRPL1, FAM86C2P, CBL, SRSF1, SSRP1, LOC100508408, RPL8, APOBEC3A, C8orf76, MORC2, WRN,
SMC4, SRSF3, ESCO2, CREBZF, BAG1, GEMIN8, CEP72, KCTD9, DLAT, STAR, DNAJA1, TTI2, NSMF, SAMHD1, MTA2, EML5, SNORD25, IL15RA, VPS26B, RMI1, KBTBD3, C11orf65, RAP1GAP2, THAP1, PSMA1,
LOC100287015, ZFAND1, AASDHPPT, SNORD15B, MTBP, AMFR, HNRNPD, RAD21-AS1, SPCS2, RBMX, PPP2R3B, TMEM41B, HTATSF1, NAF1, KIF18A, TNFRSF10A-DT, PHKA1, CSTF3, SAP30, PCM1, NUDCD2, LSM1, IL15, FBXO5, NARS2,
RWDD4, SLC1A5, ARHGAP11A, STAP2, DDB1, TMEM123, NDUFV1, KIF2C, OLA1, ACER3, MCM6, SLC25A10, NUP98, ABHD18, TBX10, BRCC3, MTHFD2, APIP, CCDC90B, SPC25, RBM17, TERT, CKS2, ZBTB44, HAUS3,
SUV39H1, SNHG1, PTBP1, LOC100130746, NFXL1, TIMELESS, HSPA14, EIF4A3, METAP1, ADAP1, ASF1B, PXMP2, RAD54L, CDCA8, PTS, DSCC1, SNORD89, PRDM10-DT, CDC37L1, CARS1, PPM1G, TMED1, NDC1, MXRA8, BKGD,
PCK2, UBE4A, E2F8, ZNF718, ERI1, TMEM68, EMD, SMC1A, UVRAG, RPS15A, LCT, NDC80, TMPO, CHRAC1, DHX15, CENPN, HASPIN, SPCS2P4, TNFRSF10A, POLE2, TIMM17B, LSM6, SLC37A4, ASMTL-AS1, SF3A2,
GOLGA7, GNG13, TAF5, AIRIM, PPAT, TIMM29, SASS6, NCAPG, SNORA50C, PICALM, RPUSD4, GINS4, MTHFD2L, YARS1, TAF9B, SRP68, LINC00471, KIF4A, TAF2, SPATA24, ZNF250, CKAP5, NUP85, RFC5, KMT5A,
LMNB2, BRIP1, PTPN2, SRSF7, XPOT, IL18BP, CDC25C, SPCS3, ASNS, TACC3, DENND3, SNORA20, ALG9, C9orf40, TM4SF19-DYNLT2B, HMGB3, JPX, ZPR1, SNORA8, TSEN54, EIF3J, FAM167A, CPSF1, RELT, LMNB1,
PUS3, WTAP, SLC25A19, PRKCI, AKAP17A, SNORD42B, TMEM170A, PIH1D2, SMG1P3, NOL11, SLC25A22, STRA13, INTS10, TIFA, UBA6
